perinuclear endoplasmic reticulum
Candidozyma auris, Gene Ontology annotations

The portion of endoplasmic reticulum, the intracellular network of tubules and cisternae, that occurs near the nucleus. The lumen of the perinuclear endoplasmic reticulum is contiguous with the nuclear envelope lumen (also called perinuclear space), the region between the inner and outer nuclear membranes.

Identifier: GO:0097038
Synonyms: perinuclear ER
Parent terms: is a cellular anatomical structure; part of endoplasmic reticulum; part of perinuclear region of cytoplasm
Child terms with annotated genes: perinuclear endoplasmic reticulum lumen (1); perinuclear endoplasmic reticulum membrane (2)
Aspect: cellular component
Evidence codes: IEA electronic annotation

Genes annotated directly: located in, IEA (5):
- B9J08_002807
- B9J08_003324
- B9J08_003612
- B9J08_004182
- ERG11 (sterol 14-demethylase)

Further genes annotated to more specific terms (3):
- B9J08_001612
- B9J08_002819
- B9J08_005351
